# pof - premature ovarian failure; primary ovarian insufficiency

Organism: Homo sapiens
Source: Harmonizome dataset GAD Gene-Disease Associations
Set type: disease
Association: gene-disease associations curated from genetic association studies
Measurement: genetic association by data aggregation from genome-wide association and other genetic association studies

disease cluster belonging to disease group reproduction (Genetic Association Database)

Genes (19):
CDKN1B, CYB561, CYP19A1, ESR1, FMR1, INHA, MT-ATP6, MT-ATP8, MT-CO1, MT-CO2, MT-CO3, MT-ND1, MT-ND2, MT-ND3, MT-ND4, MT-ND4L, MT-ND5, PRLR, SALL4
